FOXI3 (forkhead box I3)
Homo sapiens, ChEA3 tissue library, muscle

Content: genes co-expressed with the factor in samples of this tissue

Co-expressed genes (300):
BEND4, NKX1-2, HTR2C, TUBBP5, GNGT1, DMBX1, NXF4, USP8P1, CYLC1, SLC17A3, BARX2, ZNF965P, FRG2DP, AE000660.4, FCRL4, AC092646.1, RP11-618I10.2, AC152010.1, ZNF733P, TCP11X2, CTAGE16P, RP11-545J16.1, C2orf15, GK2, RP11-1E11.2,
SLITRK5, NOL4, LUZP4, RP11-626K17.5, CLEC6A, GALNTL5, KCTD19, UGT2B29P, THAP12P5, GXYLT1P3, PRSS16, ACTR3BP2, SPATA16, TAAR2, RNASE9, MTND4P27, FSHB, COL6A5, TMPRSS3, LMX1B, ARMC3, RAB11FIP4, HCFC2P1, ANKRD34B, GPRC6A,
CTC-499B15.1, XKR7, RP11-59E19.3, MTCYBP20, TTLL2, OR6C66P, OR5V1, RP11-64C12.3, TENT5D, CFHR4, USP17L2, USP17L22, OR5M7P, OTP, FIRRM, RP6-22P16.1, TMEM207, RP13-395E19.4, SPATA31D5P, MAGEB16, MAGEB6B, GNL2P1, MYO3A, ZNF804B, SLC39A12,
NHLH2, MTND5P27, SVOPL, OR2H1, BRS3, TSEN2P1, OR8J3, ORC6, CYP7A1, ZNF355P, KCNH8, SPATA31A5, PAX9, AC125634.1, SLITRK2, RP11-51C14.1, EXD1, SERPINI2, NLRP5, AC005609.2, RP4-791C19.1, RBPJP5, CTD-3233P19.8, MTCYBP15, LARP1BP1,
RP11-8L8.1, COL6A4P1, RP5-862P8.2, GRID2, TESMIN, OR5AM1P, ARHGAP42P3, NLRP13, RP11-107P7.6, TTLL9, FLT3, RP11-234B24.5, LRRC9, MARK2P11, ADAM20P2, PSMC1P13, MUC7, RP11-448K10.1, GOLGA8F, GOLGA8CP, MEI4, NPB, MTCYBP12, AP000641.1, ST18,
CHIAP2, SALL1P1, ADIPOR1P1, GRM4, CFAP65, GAD2, TMEM239, RP11-747I9.1, MARK2P10, USP33, MMS22L, NR2E1, TRPC5, RP11-341D18.2, CALCB, ANKRD31, LALBA, PLCH1, VN2R3P, USH2A, XRCC2, TRPC7, OR5M2P, USP17L9P, RP1-274L7.4,
SPMIP8, OR5H15, MC2R, G6PC2, RAB6D, CYP4A22, FMO10P, RP11-536C10.10, THAP12P4, TERF1P2, GABRG2, TPM3P9, OTUD7A, GAD1, DUX4L13, GABRR3, SLC9B1P4, ANAPC1P1, AL672296.1, TEKT2, RP11-331G2.6, ADGRV1, SLC34A1, PCLO, GAPDHP56,
PNPLA1, FNDC7, TOPAZ1, TAF1L, TMPRSS11A, TMEM248P1, PIWIL1, TCAM1P, POTED, CNPY1, FHAD1, SLC25A3P1, OR6C70, RP11-1134I14.2, SSX3, ARHGAP42P1, HHLA1, TBC1D29P, KYNUP3, OR4A5, ZIC2, CHST9, ZNF571, HRG, OR4L1,
SCML4, OR5D2P, FGL1, GOLGA2P1, RP11-93O17.1, SPC25, RP11-521C20.1, UGT8, GNG4, SLCO1B1, DYNAP, VN1R92P, CSMD3, SCML2, LRTM3, BCRP2, GABRB3, HACD3, PRRG4, ZNF101P1, WDR93, C18orf63, RSU1P2, TMPRSS11F, ENTHD1,
ZNF72BP, ADGRG4, C1orf87, DHRS2, OR4C15, AMER2, SCN10A, SSX6P, OR2L5, RFX4, PLCXD1, C13orf42, PABPC1P13, OR10T2, TBX22, RP11-50O21.1, GABRA1, MAST1, PGBD4P6, CHRNA7, RP11-465B22.3, PABPC1P8, RAB28P3, RP11-101E19.7, CTCFL,
EPHA10, OR9K2, CTD-2311M21.2, CUBNP1, WDR87, UMODL1, DSG4, SLC12A3, KRTAP24-1, OFCC1, AC105342.1, LDHBP3, ROCK1P1, AC008132.13, TMPRSS15, AC000374.1, MCOLN3, CDH9, RP11-296E7.1, OR2AP1, DLGAP2, CLLU1, SMC1B, RASEF, FBXO47,
NOS2P3, ZIC5, ST8SIA3, CT476828.20, GOLGA6L6, TCP11X1, FANCD2, FOXB1, MORC4, PCSK5, CASR, TEX15, DMC1, RD3, PIK3C2G, SPEF2, SKINT1L, AOX3P, KARS1P2, MOBP, DCDC1, TBC1D8B, OR2W1, RP11-191H23.1, TMEM45A
